Organism: Mus musculus
Source: CellMarker 2.0
Tissue: Motor cortex
Condition: normal

Marker genes (1):
- Snap25 (synaptosomal-associated protein 25): experiment (PMID 33184512)

Cell type: Neuron, Motor cortex
Cell Ontology: CL:0000540
Papers: Phenotypic variation of transcriptomic cell types in mouse motor cortex. Nature 2020 (PMID 33184512)
